Structure: gustatory receptor neuron of terminal organ
Species: Drosophila melanogaster
Database: Alliance of Genome Resources curated wild-type expression
Description: Gustatory receptor neuron associated with the terminal organ on the surface of the larval head. There is around 23 of these neurons, 3 in the dorso-lateral terminal organ group and 21 in the distal group.
Identifier: FBbt:00100144
Parent terms: is a larval external sense organ gustatory receptor neuron; is a embryonic/larval gustatory receptor neuron; part of peripheral nervous system
Child terms with annotated genes: gustatory receptor neuron of terminal organ dorsolateral group (5); gustatory receptor neuron of terminal organ distal group (6)

Genes expressed here (37):
- Ir47a (Ionotropic receptor 47a): (third instar larval stage, in situ reporter) PMID:30315166
- Gr59a (Gustatory receptor 59a): (third instar larval stage, in situ reporter) PMID:22031876
- Gr33a (Gustatory receptor 33a): (third instar larval stage, in situ reporter) PMID:22031876
- Gr39a (Gustatory receptor 39a): (third instar larval stage, in situ reporter) PMID:22031876
- Gr28b (Gustatory receptor 28b): (third instar larval stage, in situ reporter) PMID:22031876; (third instar larval stage, in situ reporter) PMID:30086130
- Gr59f (Gustatory receptor 59f): (third instar larval stage, in situ reporter) PMID:22031876
- Gr36b (Gustatory receptor 36b): (third instar larval stage, in situ reporter) PMID:22031876
- Gr36c (Gustatory receptor 36c): (third instar larval stage, in situ reporter) PMID:22031876
- Gr59c (Gustatory receptor 59c): (third instar larval stage, in situ reporter) PMID:22031876
- Gr32a (Gustatory receptor 32a): (third instar larval stage, in situ reporter) PMID:22031876
- Ir7d (Ionotropic receptor 7d): (third instar larval stage, in situ reporter) PMID:30315166
- Gr66a (Gustatory receptor 66a): (third instar larval stage, in situ reporter) PMID:22031876; (third instar larval stage, in situ reporter) PMID:23850280
- Ir76b (Ionotropic receptor 76b): (third instar larval stage, in situ reporter) PMID:30315166
- Gr93b (Gustatory receptor 93b): (third instar larval stage, in situ reporter) PMID:22031876
- Gr63a (Gustatory receptor 63a): (larval stage, in situ reporter) PMID:17167414; (third instar larval stage, in situ reporter) PMID:22031876; 1 more
- Gr59e (Gustatory receptor 59e): (third instar larval stage, in situ reporter) PMID:22031876
- anox (anorexia): (larval stage, in situ reporter) PMID:21917925
- Gr58b (Gustatory receptor 58b): (third instar larval stage, in situ reporter) PMID:22031876
- Ir60c (Ionotropic receptor 60c): (third instar larval stage, in situ reporter) PMID:30315166
- Gr22a (Gustatory receptor 22a): (third instar larval stage, in situ reporter) PMID:22031876
- Gr9a (Gustatory receptor 9a): (third instar larval stage, in situ reporter) PMID:22031876
- Ir25a (Ionotropic receptor 25a): (third instar larval stage, immunohistochemistry) PMID:20808886
- Gr22e (Gustatory receptor 22e): (third instar larval stage, in situ reporter) PMID:22031876
- Ir94e (Ionotropic receptor 94e): (third instar larval stage, in situ reporter) PMID:30315166
- sano (serrano): (third instar larval stage, in situ reporter) PMID:25122890
- Ir7g (Ionotropic receptor 7g): (third instar larval stage, in situ reporter) PMID:30315166
- Ir56c (Ionotropic receptor 56c): (third instar larval stage, in situ reporter) PMID:30315166
- Gr59d (Gustatory receptor 59d): (third instar larval stage, in situ reporter) PMID:22031876
- Gr2a (Gustatory receptor 2a): (third instar larval stage, in situ reporter) PMID:22031876
- Ir94h (Ionotropic receptor 94h): (third instar larval stage, in situ reporter) PMID:30315166
- Ir7b (Ionotropic receptor 7b): (third instar larval stage, in situ reporter) PMID:30315166
- Gr28a (Gustatory receptor 28a): (third instar larval stage, in situ reporter) PMID:22031876; (third instar larval stage, in situ reporter) PMID:30086130
- Gr21a (Gustatory receptor 21a): (third instar larval stage, in situ reporter) PMID:22031876; (third instar larval stage, in situ reporter) PMID:17360684; 1 more
- Gr57a (Gustatory receptor 57a): (third instar larval stage, in situ reporter) PMID:22031876
- Ir7e (Ionotropic receptor 7e): (third instar larval stage, in situ reporter) PMID:30315166
- Ir7a (Ionotropic receptor 7a): (third instar larval stage, in situ reporter) PMID:20808886
- Gr47b (Gustatory receptor 47b): (third instar larval stage, in situ reporter) PMID:22031876

Further genes annotated to more specific terms (4):
- Gr10a (Gustatory receptor 10a)
- Gr94a (Gustatory receptor 94a)
- Gr97a (Gustatory receptor 97a)
- ppk23 (pickpocket 23)
